microRNA set: B-1a B cell differentiation (GO:0002337)
Species: Mus musculus
Database: miEAA, GO Annotations indirect mature

microRNAs (11):
mmu-miR-500-3p mmu-miR-128-3p mmu-miR-466l-5p mmu-miR-3971 mmu-miR-466d-5p mmu-miR-3057-3p mmu-miR-466k mmu-miR-466i-5p mmu-miR-501-3p mmu-miR-15a-5p mmu-miR-181a-5p
